Organism: Dictyostelium discoideum
Source: Gene Ontology annotations
Aspect: biological process
Evidence codes: IBA biological aspect of ancestor; IEA electronic annotation

Genes annotated directly (2):
- ublcp1-1 (ubiquitin-like domain-containing CTD phosphatase 1): involved in, IEA; IBA
- ublcp1-2 (ubiquitin-like domain-containing CTD phosphatase 1): involved in, IEA; IBA

GO term: regulation of proteasome assembly
Any process that modulates the rate, frequency, or extent of the aggregation, arrangement and bonding together of a mature, active proteasome complex.
Identifier: GO:0090364
Parent terms: is a regulation of protein-containing complex assembly
Regulates: regulates proteasome assembly
